MIS12 kinetochore complex
Homo sapiens, HGNC gene groups

During mitosis, the spindle checkpoint senses kinetochores not properly attached to spindle microtubules and prevents precocious sister-chromatid separation and aneuploidy. The constitutive centromere-associated network (CCAN) at inner kinetochores anchors the KMN network consisting of Knl1, the Mis12 complex (Mis12C), and the Ndc80 complex (Ndc80C) at outer kinetochores.     References: PMID:26430240, PMID:26668330, PMID:25601404.

Identifier: HGNC group 1322
Parent terms: subgroup of KMN network

Members (4):
NSL1, MIS12, PMF1, DSN1
